Organism: Homo sapiens
Source: Enrichr library Rummagene transcription factors
Set type: gene sets mined from supplementary tables of open-access papers
Resource: https://rummagene.com/

Genes (985):
SNX13, PJVK, PHF14, ZNF780A, ZNF558, B3GAT2, CFDP1, CFAP69, TRA2A, BORCS7, ZNF32, TNKS2, ZNF292, GEMIN2, GLCCI1, DLG4, HNRNPH3, ADAT2, DNAH1, CUL4B, NLRP14, CEP63, DDX47, CLDND1, SENP7,
RAP1A, STK26, CTAGE6, ZMYND11, EFHC1, RASA1, MAP4K5, ID4, PSME3IP1, PAN3, BRD7, TRAM1L1, NOXRED1, ZFP62, TPH1, HNRNPA1, RRN3P2, GCFC2, ZNF124, BRIX1, MOSMO, CLK4, PKD2L2, EPM2AIP1, METAP1D,
GORAB, FYTTD1, ZSCAN26, GPATCH2, IZUMO4, CRAMP1, TAS2R33, DDHD1, TAF1A, RBM17, DZIP3, CSTF2T, ABCD4, FAM204A, RNASEH2B, ZC3H8, DENND4A, SEC62, STAMBPL1, KLHDC2, DDX17, KIAA0825, LY6G5B, MSL2, POC5,
CEP44, SRP9, ANKRD31, GPR75-ASB3, PHF10, TXLNB, ANKRA2, SPEF2, MSS51, ECHDC2, ATG12, GABBR1, CUZD1, DLG1, SLC39A10, SPOPL, PLAGL1, ZNF852, SLC35A1, EID1, KRABD5, MIA3, COMMD3, U2SURP, ZNF722,
METTL14, TRIM59, FBXW7, HIPK3, ZNF718, WEE2, ING1, TRIL, CSGALNACT2, MSANTD2, ZRANB2, NUDT21, ZNF595, CTDSPL2, CUL2, SNX1, CDKL3, PSTK, CPT1B, GOLM2, TTBK2, TCF12, CEP162, COA5, IFT57,
STAG2, ATRX, FUBP1, RC3H1, RABL2A, LRRC37A, PRP4K, ASB3, ZNF518A, RAB11FIP2, ARGLU1, GABARAPL2, SLC12A6, MTBP, CWC27, CEP112, NBEA, PIBF1, CDC123, EIF2A, PPIL3, LRIG1, XRCC4, UTP14A, TRPS1,
FAN1, SPATA25, MAP3K4, SREK1, PVRIG, AGAP1, MTREX, PPP1R12A, RIC3, IRGM, ZNF354B, CFAP53, ZFR, CCDC191, ANKRD49, TAS2R45, DOCK4, WDR75, MDM4, CNKSR2, INTU, TRIM13, LSM6, EIF3J, CD1D,
ANGEL2, DNAAF2, MED7, AKAP10, PPWD1, KBTBD3, ZNF679, ZNF665, SENP6, ZNF169, UPF2, CEP83, ANAPC4, CWC22, GPCPD1, ZEB1, NADK2, MTHFD2L, DNAI7, NPHP1, CCDC66, IL17RB, COPS5, CDC14A, MAPK8,
DMTF1, KLRC4, NUDT13, UBQLNL, SMC5, MIS18BP1, VHL, CCDC122, SMN1, PHOSPHO2, PABIR3, MAP3K7, BCLAF1, ZNF607, MRNIP, TPRKB, KCTD12, TNRC6A, PDE6B, SP4, MATR3, ARID4B, ZFTA, CCDC192, NSMCE4A,
AIMP1, PLCE1, POGLUT2, ENPP4, ROCK1, RAP2C, TFAM, RBM26, RBBP9, RSBN1, CGRRF1, SYNJ2BP, CCNL2, ING4, MZF1, KCTD6, WDR89, IGIP, CTAGE8, ABHD18, PPP1R2B, FRA10AC1, UBXN7, WBP4, PPP4R3B,
BMI1, SPATA1, RABL2B, DYNLT2, RBFOX2, PAPLN, DENND11, ZFC3H1, RBM41, TAS2R31, PCNP, PAWR, ZNF732, OGT, ARHGAP29, KLRK1, MAP10, ZNF25, RASA2, LUC7L, SETD2, BCL2L15, TP53TG5, ICA1L, MYNN,
CREB1, CASP3, RPGR, ZNF830, TUG1, SLC25A36, SLU7, CNOT8, ZNF729, PRIMPOL, SMIM15, UTP23, KLRC2, SLC25A53, PELI1, BBS2, LIPT1, ARL14EP, EIF3H, NSA2, CAVIN2, IL6ST, CEP85L, FGFBP3, PRSS53,
HNRNPA1L3, SRSF7, SMN2, TIA1, PRDM5, REV1, HDX, ZNF585B, BCCIP, RB1CC1, ATOSA, TBPL1, ODAD4, ARMC12, PSMC6, ERCC5, FBXO38, ZBTB1, ZCCHC18, PLA2G4B, MSL3, TIAL1, NSUN6, SPACA6, JMY,
KBTBD7, TRIM23, USP3, METTL3, FUT8, STPG2, MSANTD4, TSPOAP1, BBIP1, ING2, SIRT1, SMG1, PHF21A, PPP1R2, RBM39, LRRC37B, SSBP2, ZNF507, MRPL1, ERICH6B, PRPF38B, JMJD1C, SPAG16, CSGALNACT1, FAM184A,
PDLIM5, RUFY2, IRAK1BP1, TUBE1, USP16, TRMT11, EBF1, GKAP1, RBM25, CCDC174, BMPR1A, ZNF91, AGGF1, ALG13, SEC31B, ARB2A, KHDC4, SAMD15, NDUFAF7, HERC4, RSL24D1, SLC30A6, SATB1, PRICKLE4, ZNF347,
PGGT1B, PRPF38A, ZNF878, CCNG2, CEP120, CMTM1, CETN3, AKTIP, ZNF735, SCFD1, CCNY, ZNF248, COG3, TAS2R4, GNRH1, KRIT1, TMEM170A, LRRC1, RSRP1, POLR3E, ZNF334, CCDC112, SORCS1, SMIM20, CCAR1,
CTAGE9, BDH2, TTC17, SHROOM3, ZNF354C, THYN1, THUMPD2, N4BP2L2, SLC38A9, EBPL, APBB3, PARD3, TATDN1, PCMTD1, ORC2, ZBTB44, STIM2, TASOR2, PPP1R3F, AMT, RBM34, MTERF4, TAS2R43, TM9SF3, TAS2R46,
ZNF117, TBC1D32, ZNF486, DDX50, TENT4A, ATXN3, CCNL1, PIGL, IFT38, RAB39B, FGF2, CDKL1, CASP8AP2, SKIL, SMAD5, LRRC37A2, DCLRE1A, USP44, ATAD2B, CENPC, L3MBTL3, PLOD2, KIF27, UBXN4, ZNF597,
LDLRAD4, TET2, MED30, ZNF728, TOP1, ZC4H2, OSTC, SPOP, DCP2, SLTM, RNGTT, ZBTB26, NHLRC2, SMAD7, COMMD10, WDR27, MITD1, CEP290, BIRC8, ZNF726, ZNF880, TTC32, ARFIP1, PARG, BMERB1,
DNASE1, IFT20, SREK1IP1, NSUN3, PPP3CB, ZNF160, ZNF397, METTL18, EFHC2, DDX5, KCTD18, ZNF670, RNPC3, SLC13A4, THUMPD1, ARHGEF3, NCBP2, FAM228B, IL15, CLHC1, HYPK, THAP1, CCDC14, PRPF18, CDH19,
ANKZF1, XIAP, UNKL, EFCAB3, ZNF606, FZD1, ZNF251, PUS10, TAS2R36, RANBP6, TENT2, MMP16, MPV17L, MIER1, MEF2A, FSIP2, PUM2, BTAF1, PRKCI, TSSK4, SRSF3, ABI2, ZNF107, G2E3, SPATA7,
ZFP37, DZIP1, DARS1, SRSF1, SUMO1, ZMYM5, RBL2, ZNF708, ANKRD12, PHYKPL, RABL3, ANAPC16, ZNF791, NAB1, GMCL2, ARHGEF9, RSRC2, KLHL31, ZNF780B, WDR88, DYNC2LI1, SLC38A1, VEZT, TBL1XR1, ABRAXAS1,
RSL1D1, CEP20, AGBL2, SPRY2, CAMK2D, TMEM150C, TRMT13, TRNT1, KDM7A, ZNF90, ST6GAL1, PPP1R9A, ZNF846, ZGRF1, SPICE1, ANKAR, DNHD1, CDK6, ZBED5, PHF11, STK33, ZNF600, NOP58, ATP2B1, USPL1,
ZFP1, ABAT, TTC39C, CRNKL1, KIAA0753, C1GALT1C1, GIN1, SHLD2, PTGR2, HELQ, ZNF585A, ZNF182, EEF1AKMT2, C5, ZMAT1, ZBTB11, FHL1, TAF1D, TMX3, SNURF, ZNF569, SF3B1, ZCWPW2, DCAF17, UBXN2B,
LRRC37A3, BCLAF3, DIXDC1, ZNF638, TBC1D8, CREBRF, HTATSF1, CATSPER2, CTAGE4, ELF2, HELB, TAS2R50, ODR4, RAD17, ZNF557, AKAP11, TLK1, LPP, PHF6, CLK1, PPP1R2P1, IKZF5, CDKN2AIP, LEPR, DNAJC19,
FAM216A, GNRHR, SRSF11, MBTPS1, CCDC91, UBE2E3, YPEL2, RBM45, MBTD1, SP3, ARL6, ZC3H12B, ASCL5, ZDHHC15, TUBD1, KHDRBS3, PAPSS1, MPHOSPH10, PRPF39, ZFAND4, RPS15A, ZNF655, ZNF208, DNAAF4, ZDHHC17,
CCDC90B, ADAM22, TMEM267, ROR1, SH3YL1, TTC21B, TRAPPC13, MAN1A2, HNRNPA1L2, RBPJ, C2CD5, LZTFL1, TCF7L2, ZNF184, TMEM167A, PMS1, ZNF512, ZNF22, FAM227A, TBCCD1, BBS10, EFNA5, DPY19L3, BLTP1, SCAMP1,
BRWD3, NAA16, PNISR, UTP14C, ACVR2A, TMEM186, ATP11B, ANKRD10, MIS12, CHML, PCDHB9, TCERG1, ZNF383, JMJD7-PLA2G4B, TTLL3, QTGAL, RPAIN, WAC, TTC33, LYRM1, CDRT4, WBP2NL, CCNT2, RAPGEF6, CREBZF,
TCF4, HNRNPA2B1, LARP7, ANKRD26, GDF9, SPDYA, TAS2R14, TCEA1, RPL34, RFXAP, MIA2, PTCD2, ZNF280D, RBBP6, HOXA3, TPT1P8, RBMX, RNF217, CSNK1G3, ZNF420, COMMD6, CCDC73, FAM76B, ELMOD2, CCDC186,
WNT2B, UBLCP1, CCDC50, HOXA2, DLEC1, UBA6, GABPA, PCDHB14, WDR5B, POLG2, ZNF490, ZCCHC12, MRFAP1, ZNF7, SLC10A7, ZNF23, TSHZ2, ARSJ, VCPKMT, TXNDC15, ATF2, ZFP14, NCBP2L, ATR, ZNF143,
ZNF493, ZBTB14, DIPK2A, MBNL1, GPATCH2L, ETV1, NFXL1, RPS3A, NEIL1, CCDC125, CAMLG, POLI, CDK14, ZKSCAN7, TPT1, GABPB2, TASOR, NEK7, TANK, DZANK1, TRIP11, BRWD1, MAK, OFD1, KLRC1,
DHX36, MFSD8, GLRB, YY1, NOC3L, HMGB1, UBA5, TAF1L, DNAL1, ARHGAP12, SSB, PRKAA2, ZNF239, HNRNPH1, CCDC7, FNDC3A, LUC7L3, OCIAD1, OGA, DDX39B, TIGD4, ACMSD, RYK, MED4, UFM1,
CFAP210, SPAG8, PM20D2, TAS2R30, KAT6B, ZNF148, UBE2B, ZNF235, CEP97, RBM44, RAD50, NUDCD2, ZNF136, EIF4A2, SRSF5, LIG4, SMIM14, EBAG9, FAM241A, RSPRY1, KCTD13, ATP11C, THG1L, ERI2, PTPN4,
SERINC3, TRPC1, CNTRL, ASB14, ZNF180, KLHL23, EDRF1, MBD5, MTX3, SYNGAP1, DNAJC21, CDK3, PBX2, REST, KLHDC1, GRPEL2, TPM1, NPHP3, ICE2, TAX1BP1, KCNE2, PHKB, L3MBTL1, MYO15B, SUGT1,
CCDC39, UGGT2, SNAPC1, ETAA1, LYRM7, RPL35A, MARCHF6, WDR73, GPALPP1, PDE6C, TUT4, ZBTB25, ANKRD29, ZBTB35, CTAGE1, WSB1, VAMP1, DNAJC10, TRDMT1, LIPI, KIF5B, FAM8A1, POGLUT1, MRFAP1L1, CFAP418,
GCNT7, CDADC1, TAF7, PCNX2, RIN2, SEPSECS, MTRF1, MAP9, CCDC181, REM2, STRBP, TRMT5, CCP110, COMMD3-BMI1, IFT80, TAS2R20, PNN, SLC25A2, PCF11, SPATA17, RCBTB1, PPP2R5C, FAM221A, SLX4IP, EPC1,
ARL5B, KTN1, ZSCAN30, POLR2M, CHD2, TAF1, SDR42E2, ORMDL1, RBM27, SNRPB2, ZCCHC7, GPBP1, CRLF3, ZMYM2, HMGN1, FAM117B, CEP70, NFYB, RPGRIP1L, HNRNPDL, KLHL8, AFTPH, WDR36, CDC40, DCUN1D1,
SMARCAD1, PPIG, POLR1B, RINL, ARID4A, TAS2R19, NFIA, KLRC4-KLRK1, OR10AD1, RRN3, ZDHHC21, ZNF99, ZNF506, TRIM52, PALLD, KIAA1143, TTC14, CARF, CHD9, STX16, PAXBP1, CCDC121, MARF1, SOCS5, ABHD13,
SGMS1, EPHB3, CFAP36, NKTR, TARDBP, MRPS31, GMCL1, IQCB1, SPAST, MAK16, SCAI, CASP8, CCDC180, ATAT1, LEAP2, KANSL1L, RPS24, CAPN12, YTHDC1, TTLL9, LENG8, PCDHB10, ZNF202, ZBTB6, YME1L1,
CFAP44, CRBN, ZRANB3, TADA1, CTAGE15, ZC3H6, SUPT20H, FBXL3, TRMT10A, ZNF716

Gene set: PMC6683136-41598 2019 47363 MOESM2 ESM.xlsx-GENE SET-Positive Correlation Of ZEB1-AS1 And Other Genes ZEB1
Study: PMC6683136
